Organism: Homo sapiens
Source: Harmonizome dataset Pathway Commons Protein-Protein Interactions
Set type: interacting protein
Association: protein-protein associations from low-throughput or high-throughput protein-protein interaction data
Measurement: association by data aggregation

Genes (16):
- ATXN1 (ataxin 1)
- BAD (BCL2 associated agonist of cell death)
- CDKN1A (cyclin dependent kinase inhibitor 1A)
- CUTC (cutC copper transporter)
- FBH1 (F-box DNA helicase 1)
- GSK3B (glycogen synthase kinase 3 beta)
- HNRNPH3 (heterogeneous nuclear ribonucleoprotein H3)
- HSP90AA1 (heat shock protein 90 alpha family class A member 1)
- HSP90AB1 (heat shock protein 90 alpha family class B member 1)
- IKBKG (inhibitor of nuclear factor kappa B kinase regulatory subunit gamma)
- MDM2 (MDM2 proto-oncogene)
- NDUFB8 (NADH:ubiquinone oxidoreductase subunit B8)
- RPL21 (ribosomal protein L21)
- SOCS1 (suppressor of cytokine signaling 1)
- TAF1 (TATA-box binding protein associated factor 1)
- UBC (ubiquitin C)

Gene set: PIM2
Pim-2 proto-oncogene, serine/threonine kinase. This gene encodes a protooncogene that acts as a serine/threonine protein kinase. Studies determined the encoded protein functions to prevent apoptosis and to promote cell survival.[provided by RefSeq, Nov 2009] (NCBI Entrez Gene Database, 11040)
Link: http://www.ncbi.nlm.nih.gov/gene/11040
